Organism: Homo sapiens
Source: Enrichr library lncHUB lncRNA Co-Expression
Set type: genes whose expression correlates most with the named gene across public RNA-seq samples
Resource: https://amp.pharm.mssm.edu/lnchub/

Genes (100):
- A1CF (APOBEC1 complementation factor)
- ABCC6 (ATP binding cassette subfamily C member 6)
- ABCG5 (ATP binding cassette subfamily G member 5)
- ACAA1 (acetyl-CoA acyltransferase 1)
- ACBD4 (acyl-CoA binding domain containing 4)
- ACMSD (aminocarboxymuconate semialdehyde decarboxylase)
- ACSM2A (acyl-CoA synthetase medium chain family member 2A)
- ACSM2B (acyl-CoA synthetase medium chain family member 2B)
- ACSM5 (acyl-CoA synthetase medium chain family member 5)
- ADH1A (alcohol dehydrogenase 1A (class I), alpha polypeptide)
- ADH4 (alcohol dehydrogenase 4 (class II), pi polypeptide)
- ADH6 (alcohol dehydrogenase 6 (class V))
- AFM (afamin)
- AGMO (alkylglycerol monooxygenase)
- AIG1 (androgen induced 1)
- ANG (angiogenin)
- ANGPTL3 (angiopoietin like 3)
- APOA5 (apolipoprotein A5)
- APOC3 (apolipoprotein C3)
- APOC4 (apolipoprotein C4)
- ASGR1 (asialoglycoprotein receptor 1)
- ASPDH (aspartate dehydrogenase domain containing)
- BHMT2 (betaine--homocysteine S-methyltransferase 2)
- C6 (complement C6)
- C8A (complement C8 alpha chain)
- C8B (complement C8 beta chain)
- CA5A (carbonic anhydrase 5A)
- CCL16 (C-C motif chemokine ligand 16)
- CGREF1 (cell growth regulator with EF-hand domain 1)
- CIDEB (cell death inducing DFFA like effector b)
- CLYBL (citramalyl-CoA lyase)
- CYP2C8 (cytochrome P450 family 2 subfamily C member 8)
- CYP2C9 (cytochrome P450 family 2 subfamily C member 9)
- CYP4A11 (cytochrome P450 family 4 subfamily A member 11)
- CYP4A22 (cytochrome P450 family 4 subfamily A member 22)
- CYP8B1 (cytochrome P450 family 8 subfamily B member 1)
- DECR2 (2,4-dienoyl-CoA reductase 2)
- DEPDC7 (DEP domain containing 7)
- DLEC1 (DLEC1 cilia and flagella associated protein)
- DMGDH (dimethylglycine dehydrogenase)
- DPYS (dihydropyrimidinase)
- EHHADH (enoyl-CoA hydratase and 3-hydroxyacyl CoA dehydrogenase)
- F11 (coagulation factor XI)
- F12 (coagulation factor XII)
- FTCD (formimidoyltransferase cyclodeaminase)
- FUOM (fucose mutarotase)
- GAMT (guanidinoacetate N-methyltransferase)
- GLTPD2 (glycolipid transfer protein domain containing 2)
- GLYAT (glycine-N-acyltransferase)
- GPT (glutamic--pyruvic transaminase)
- HAAO (3-hydroxyanthranilate 3,4-dioxygenase)
- HAO1 (hydroxyacid oxidase 1)
- HGD (homogentisate 1,2-dioxygenase)
- HMGCL (3-hydroxy-3-methylglutaryl-CoA lyase)
- HPR (haptoglobin-related protein)
- HPX (hemopexin)
- HYAL1 (hyaluronidase 1)
- IL27 (interleukin 27)
- ITIH1 (inter-alpha-trypsin inhibitor heavy chain 1)
- KHK (ketohexokinase)
- KLKB1 (kallikrein B1)
- LEAP2 (liver enriched antimicrobial peptide 2)
- LECT2 (leukocyte cell derived chemotaxin 2)
- LPA (lipoprotein(a))
- MASP2 (MBL associated serine protease 2)
- MAT1A (methionine adenosyltransferase 1A)
- MLXIPL (MLX interacting protein like)
- MST1 (macrophage stimulating 1)
- MTARC2 (mitochondrial amidoxime reducing component 2)
- MTHFS (methenyltetrahydrofolate synthetase)
- NR1H4 (nuclear receptor subfamily 1 group H member 4)
- PBLD (phenazine biosynthesis like protein domain containing)
- PECR (peroxisomal trans-2-enoyl-CoA reductase)
- PIPOX (pipecolic acid and sarcosine oxidase)
- PLA2G12B (phospholipase A2 group XIIB)
- PLG (plasminogen)
- PLGLB1 (plasminogen like B1)
- PLGLB2 (plasminogen like B2)
- PON1 (paraoxonase 1)
- PROC (protein C, inactivator of coagulation factors Va and VIIIa)
- PRODH2 (proline dehydrogenase 2)
- PROZ (protein Z, vitamin K dependent plasma glycoprotein)
- PXMP2 (peroxisomal membrane protein 2)
- RBP5 (retinol binding protein 5)
- RGN (regucalcin)
- RIDA (reactive intermediate imine deaminase A)
- SARDH (sarcosine dehydrogenase)
- SEPSECS (Sep (O-phosphoserine) tRNA:Sec (selenocysteine) tRNA synthase)
- SERPINA4 (serpin family A member 4)
- SERPINF2 (serpin family F member 2)
- SLC17A2 (solute carrier family 17 member 2)
- SLC27A5 (solute carrier family 27 member 5)
- SLC2A2 (solute carrier family 2 member 2)
- SLC37A4 (solute carrier family 37 member 4)
- SMIM2 (small integral membrane protein 2)
- SMLR1 (small leucine rich protein 1)
- ST20-MTHFS (ST20-MTHFS readthrough)
- TTC38 (tetratricopeptide repeat domain 38)
- UGT2B10 (UDP glucuronosyltransferase family 2 member B10)
- UPB1 (beta-ureidopropionase 1)

Gene set: LINC02640
